Curated Gene Ontology annotations of one organism
Evidence codes: ISS sequence or structural similarity

viral genome replication (biological process, GO:0019079)
- POL (DNA polymerase): involved in, ISS
- IE1 (Trans-activating transcriptional regulatory protein): involved in, ISS

Organism: Choristoneura fumiferana multiple nucleopolyhedrovirus
